GO term: DNA replication checkpoint signaling
Species: Candida dubliniensis CD36
Database: Gene Ontology annotations
Description: A signal transduction process that contributes to a DNA replication checkpoint, that prevents the initiation of nuclear division until DNA replication is complete, thereby ensuring that progeny inherit a full complement of the genome.
Identifier: GO:0000076
Synonyms: DNA replication checkpoint; signal transduction involved in DNA replication checkpoint
Parent terms: is a DNA integrity checkpoint signaling
Child terms with annotated genes: mitotic DNA replication checkpoint signaling (11); meiotic G2/MI DNA replication checkpoint signaling (3)
Aspect: biological process
Evidence codes: IEA electronic annotation

Genes annotated directly (1):
- CSM3 (Csm3p): acts upstream of or within, IEA

Further genes annotated to more specific terms (11):
BMH1, CD36_22530, CD36_60470, CD36_65610, CDC6, DDC1, MEC1, MEC3, ORC1, RAD53, RFC2
